Organism: Homo sapiens
Source: ChEA3, Enrichr query co-occurrence library
Content: the 300 genes that most often appear with the factor in gene lists submitted for enrichment analysis

Co-occurring genes (298):
CACNA1A, PTP4A3, EGR1, RARB, FOS, LPL, IGFBP5, POLR2D, CDH19, EDNRB, PXDN, PENK, SERPINB8, PPP1R1B, NCOA3, BHLHE40, CDKN1A, PCDHB16, MRTFA, DDR2, CXCL10, ACTN2, EGR2, NR4A1, TINAGL1,
ATP1A2, DLEC1, NR4A2, EPHX1, NPPC, RGS4, ATF3, LPAR1, JUN, RGS9BP, PLPPR3, CXXC1, HOOK2, FST, GNG7, RGS16, ENPP2, COL3A1, CAMK2B, SCN4B, FN1, ESRRG, DDIT4L, CXCR4, TGFB2,
NTRK2, APOE, MEIS2, EPAS1, SGK1, FMO4, ID4, IGFBP3, CXCL12, PDE10A, PPP1R1A, COL1A1, CCN2, ESR1, CRYM, NEXN, ACTA2, FAM107A, TAC1, TXNIP, GPX3, SERPINE2, KCNAB1, CA2, PDK4,
DUSP6, RGS2, TNC, LGALSL, PLP1, GAS7, PTGS2, NPAS2, AURKB, ATP1B2, RYR1, APOD, ALDH1A1, TESC, NELL2, B3GALT2, EGR3, LMO2, GC, CCND2, VAT1L, SLC4A4, DCN, ALCAM, LRIG1,
FHL2, RELN, PPARGC1A, PXMP2, MEF2C, PPP1R3C, RGS18, SULF1, PMEPA1, HOOK1, IGF1, NNAT, CCND1, ACTA1, MEST, ZBTB16, NGEF, SLC1A2, RAP1GAP, CD36, PDPK1, FABP7, DGKB, PRNP, P2RY1,
ID3, PDE7B, DCLK1, AQP1, EBF1, DACH1, GPD1, G0S2, DPYSL2, MME, PAX6, LOXL2, FZD9, TNS1, FRZB, VEGFA, FANCA, RASD2, NCAM1, RYR3, GATM, PKIA, EYA1, RASGRP2, IGF2,
GPM6A, LGALS12, ISL1, CAMK2N1, CADPS2, IGFBP6, KIT, JUNB, POSTN, NR4A3, ARPP21, SOX11, PCP4, DDX11, CLU, GAP43, PRRX1, PCSK2, BMP7, MN1, SHISA2, COL5A1, AGXT, PDZD2, SORBS2,
NR2F1, THBS1, HEY1, GJA1, CXCL14, ANK1, PTN, ADRA2A, SLIT1, KCNB1, SOX6, SOCS2, MYC, BDNF, FOXO1, DRD2, CRYAB, GNG4, FGF1, SPARCL1, NPTX2, CDH13, SFRP1, CCL2, GADD45G,
PLXNA2, CA3, NFIA, COL1A2, FGFR1, KCNK2, CX3CL1, OLFM1, DDC, INHBA, PDE1B, ID1, TENM4, GRIK5, GFRA2, MYH7, COL5A2, PTPN5, ADCY5, NGFR, ITIH5, BCL2, SEMA6D, CAMK2A, IGFBP4,
EGLN3, MATN2, SORCS2, NDRG2, DHRS3, ITGA9, RAMP1, SCN3A, DDIT4, ARID4A, TIMP3, GMPR, ADAMTS1, VCAN, CELSR1, SNCA, GPM6B, BMP2, HHAT, DES, TAGLN, NPRL3, VCAM1, MPP2, FBLN5,
KCNIP2, KDR, CD44, KCNH1, VSIG2, PLPP3, PDE4B, CPE, DDAH1, AGTR1, CASQ2, CCN1, NRP1, CADM1, SPON1, PRSS23, CA4, GFRA1, SOX9, IL33, BCHE, MGP, AKR1B1, LGALS3, GHR,
CD74, SERPINE1, RASGRP1, SORBS1, GRB14, TRAF3, CDH2, ADORA2A, CDH4, GUCY1A1, COL11A1, HEY2, THBS4, NCKAP5, VIM, ACTC1, CHEK2, DUSP12, SGK3, SYNDIG1L, CHD6, ADCY1, ETV1

Transcription factor: RXRG (retinoid X receptor gamma)
